GAR1
Homo sapiens, miEAA, miRTarBase mature

microRNAs (2):
- hsa-miR-124-3p
- hsa-miR-155-5p
